TCF7 (transcription factor 7)
Homo sapiens, TFLink, small-scale evidence

Targets (10):
- LEF1 (lymphoid enhancer binding factor 1): chromatin immunoprecipitation assay, inferred by curator [GTRD, ReMap, TFactS_via_DoRothea]; PMID 11326276, 29126285, 22761861, 27924024, 15473860, 17335794
- CEACAM5 (CEA cell adhesion molecule 5): inferred by curator [TFactS_via_DoRothea]; PMID 22761861, 15890249
- CEACAM6 (CEA cell adhesion molecule 6): inferred by curator [TFactS_via_DoRothea]; PMID 22761861, 15890249
- MSLN (mesothelin): inferred by curator [TFactS_via_DoRothea]; PMID 22761861, 15890249
- BIRC5 (baculoviral IAP repeat containing 5): inferred by curator [KEGG_via_DoRothEA, TFactS_via_DoRothea]; PMID 27899662, 11517919, 17005722, 22761861, 16288908
- BCL2 (BCL2 apoptosis regulator): inferred by curator [ReMap, TFactS_via_DoRothea]; PMID 29126285, 12782598, 22761861, 16288908, 17404573
- EPHB3 (EPH receptor B3): inferred by curator [TFactS_via_DoRothea]; PMID 22761861, 12782598, 12408869
- SNAI2 (snail family transcriptional repressor 2): inferred by curator [KEGG_via_DoRothEA, TRRUST]; PMID 20128911, 29087512, 27899662
- NT5E (5'-nucleotidase ecto): chromatin immunoprecipitation assay, inferred by curator [GTRD, ReMap, TFactS_via_DoRothea]; PMID 15149841, 22761861, 29126285, 27924024
- VEGFA (vascular endothelial growth factor A): inferred by curator [TFactS_via_DoRothea]; PMID 22761861, 12810642, 18952601, 16288908
